Organism: Homo sapiens
Source: Enrichr library PFOCR Pathways 2023
Set type: genes read from a pathway figure of a published paper
Resource: https://pfocr.wikipathways.org/

Genes (9):
STAT3 SMAD3 SOCS3 CLDN1 CD81 EGFR EGF HIF1A PTPRD

Gene set: PMC7246584 F1
Study: PMC7246584
